Organism: Homo sapiens
Source: Harmonizome dataset GO Biological Process Annotations 2023
Set type: biological process
Association: gene-biological process associations from curated gene annotations
Measurement: association by literature curation

Genes (19):
SHROOM2, VPS33A, MKKS, RAB27A, MLPH, VPS33B, GPR143, BBS5, BBS7, MREG, MYO5A, RAB11A, BBS2, RAB17, BLOC1S6, BLOC1S5, RAB11B, BLOC1S3, ARL6

Gene set: melanosome localization
Any process in which a melanosome is transported to, and/or maintained in, a specific location within the cell. (Gene Ontology, GO_0032400)
Link: http://amigo.geneontology.org/amigo/term/GO_0032400
